Structure: whole organism (part 12 of 26)
Species: Danio rerio
Database: Alliance of Genome Resources curated wild-type expression
Description: Anatomical structure that is an individual member of Danio rerio.
Identifier: ZFA:0001094
Synonyms: multi-cellular organism
Parent terms: is a anatomical structure
Child terms with annotated genes: male organism (1486); female organism (1711); compound organ (8916); embryonic structure (3546); organism subdivision (6641); anatomical system (9646); portion of organism substance (351); cell (3033)
Aspect: zebrafish anatomy
Further genes annotated only to more specific terms: 4514

Genes expressed here, continued:
- dhh: (Pharyngula:Prim-15, RT-PCR) PMID:17318658
- hoxb8a (homeobox B8a): (Pharyngula:Prim-5, RT-PCR) PMID:23554940
- kmt5c: (Cleavage:2-cell, RNA in situ) PMID:18231586; (Cleavage:16-cell, RNA in situ) PMID:18231586; 11 more
- adgre5a: (Larval:Days 21-29, RT-PCR) PMID:25715737; (Larval:Day 4, RT-PCR) PMID:25715737; 5 more
- fasn: (Adult, RT-PCR) PMID:33377648; (Adult, RT-PCR) PMID:38173722; 25 more
- ahr2: (Juvenile:Days 30-44, RT-PCR) PMID:12151636; (Hatching:Long-pec, RT-PCR) PMID:18973944; 23 more
- sdf4: (Pharyngula:High-pec, RNA in situ); (Hatching:Long-pec, RNA in situ)
- phka2: (Segmentation:5-9 somites, RNA in situ) PMID:31094706; (Segmentation:1-4 somites, RNA in situ) PMID:31094706
- pygma: (Pharyngula:Prim-5, RT-PCR) PMID:31747538; (Hatching:Long-pec, RT-PCR) PMID:31747538; 1 more
- klf9: (Larval:Day 6, RT-PCR) PMID:35269817; (Larval:Day 5, RT-PCR) PMID:34692682; 8 more
- epha7: (Blastula:512-cell, RNA in situ); (Pharyngula:Prim-15, RNA in situ); 32 more
- znfl1j: (Gastrula:50%-epiboly, RNA in situ) PMID:28623229; (Gastrula:75%-epiboly, RNA in situ) PMID:28623229; 1 more
- papss2b (3'-phosphoadenosine 5'-phosphosulfate synthase 2b): (Cleavage:4-cell, RNA in situ); (Cleavage:8-cell, RNA in situ); 3 more
- orai1b: (Larval:Day 5, RT-PCR) PMID:32867296; (Larval:Day 5, RT-PCR) PMID:32455839
- mir2189: (Larval:Protruding-mouth, RT-PCR) PMID:19397817; (Larval:Day 4, RT-PCR) PMID:19397817
- crebl2: (Blastula:30%-epiboly, RNA in situ); (Segmentation:20-25 somites, RNA in situ); 32 more
- im:7148223: (Pharyngula:Prim-25, RNA in situ); (Segmentation:26+ somites, RNA in situ); 5 more
- ddx4: (Segmentation:5-9 somites, western) PMID:10906476; (Pharyngula:Prim-15, RT-PCR) PMID:18155131; 112 more
- hmgb3a: (Cleavage:8-cell, RNA in situ); (Pharyngula:High-pec, RNA in situ); 72 more
- cryba4: (Larval:Day 6, RT-PCR) PMID:40784650; (Pharyngula:Prim-15, RT-PCR) PMID:32170011; 2 more
- cfap70: (Hatching:Long-pec, RT-PCR) PMID:27716579; (Larval:Day 6, RT-PCR) PMID:27716579; 1 more
- kcnip1a (potassium voltage-gated channel interacting protein 1a): (Segmentation:26+ somites, RT-PCR) PMID:25139857
- sod3b: (Pharyngula:Prim-5, RT-PCR) PMID:33476796; (Adult, mass spec) PMID:33476796; 11 more
- mir737: (Hatching:Long-pec, RT-PCR) PMID:26961822
- atp1a3b: (Pharyngula:Prim-15, RT-PCR) PMID:23400780; (Blastula:1k-cell, RT-PCR) PMID:23400780; 6 more
- klf2b: (Larval:Day 4, RT-PCR) PMID:32249387; (Larval:Day 5, expression assay) PMID:27444789; 1 more
- cd2ap: (Gastrula:Shield, RNA in situ); (Blastula:High, RNA in situ); 32 more
- cdkn1ba: (Blastula:256-cell, RT-PCR) PMID:40500755
- impdh2: (Gastrula:Germ-ring, RNA in situ); (Cleavage:32-cell, RNA in situ); 33 more
- ddb2: (Adult, RT-PCR) PMID:21390203
- raf1a: (Pharyngula:Prim-5, RT-PCR) PMID:23902762; (Pharyngula:Prim-5, RNA in situ) PMID:17603482
- adgrf8 (adhesion G protein-coupled receptor F8): (Larval:Days 14-20, RT-PCR) PMID:25715737; (Hatching:Long-pec, RT-PCR) PMID:25715737; 23 more
- zeb2b: (Cleavage:64-cell, RT-PCR) PMID:18351671; (Segmentation:1-4 somites, RT-PCR) PMID:18351671; 34 more
- itpr1b (inositol 1,4,5-trisphosphate receptor, type 1b): (Larval:Day 5, RT-PCR) PMID:39347412; (Larval:Day 5, RT-PCR) PMID:37065761; 1 more
- arl6ip4: (Cleavage:8-cell, RNA in situ); (Blastula:512-cell, RNA in situ); 32 more
- bbox1 (gamma-butyrobetaine hydroxylase 1): (Blastula:1k-cell, RNA in situ); (Segmentation:5-9 somites, RNA in situ); 32 more
- bsdc1: (Adult, RT-PCR) PMID:16882884
- cacng7b: (Larval:Protruding-mouth, RT-PCR) PMID:40429749
- amt: (Gastrula:Germ-ring, RNA in situ); (Blastula:1k-cell, RNA in situ); 33 more
- parp12b (poly (ADP-ribose) polymerase family, member 12b): (Cleavage:16-cell, RNA in situ); (Blastula:30%-epiboly, RNA in situ); 32 more
- tmem216: (Zygote:1-cell, RT-PCR) PMID:32687549; (Larval:Days 7-13, RT-PCR) PMID:32687549
- large1: (Adult, RT-PCR) PMID:18632251; (Larval:Day 5, RT-PCR) PMID:30232282; 18 more
- airim: (Blastula:High, RNA in situ); (Segmentation:14-19 somites, RNA in situ); 32 more
- dkk3a: (Larval:Protruding-mouth, RT-PCR) PMID:21889616; (Blastula:Dome, RT-PCR) PMID:20236986; 34 more
- slitrk1: (Larval:Day 5, RT-PCR) PMID:24123428; (Larval:Days 21-29, RT-PCR) PMID:24123428; 10 more
- ambp: (Adult, RT-PCR) PMID:16631158
- esr1: (Larval:Protruding-mouth, RT-PCR) PMID:24223173; (Larval:Protruding-mouth, RT-PCR) PMID:24090614; 10 more
- ccl19a.2: (Gastrula:75%-epiboly, RT-PCR) PMID:18482437; (Segmentation:5-9 somites, RT-PCR) PMID:18482437; 3 more
- rock2a: (Hatching:Pec-fin, RNA in situ); (Segmentation:5-9 somites, RNA in situ); 38 more
- scube2: (Larval:Protruding-mouth, RT-PCR) PMID:33788916; (Cleavage:16-cell, RNA in situ) PMID:15660164; 3 more
- col5a3b (collagen, type V, alpha 3b): (Segmentation:5-9 somites, expression assay) PMID:26256560; (Pharyngula:Prim-5, RT-PCR) PMID:20102740; 38 more
- blvra: (Larval:Day 4, RT-PCR) PMID:27671773; (Pharyngula:Prim-15, RT-PCR) PMID:27671773; 7 more
- ubxn7: (Gastrula:75%-epiboly, RNA in situ); (Pharyngula:Prim-5, RNA in situ); 32 more
- otud3: (Blastula:Dome, RNA in situ); (Blastula:Sphere, RNA in situ); 32 more
- lama4: (Larval:Day 5, RT-PCR) PMID:30566586; (Cleavage:16-cell, RNA in situ) PMID:16321372
- chst13: (Cleavage:2-cell, RNA in situ) PMID:25793894
- pdia7: (Pharyngula:Prim-25, RNA in situ); (Gastrula:Germ-ring, RNA in situ); 32 more
- prdm2b: (Cleavage:32-cell, RNA in situ) PMID:18231586; (Blastula:512-cell, RNA in situ) PMID:18231586; 11 more
- eif3i: (Zygote:1-cell, RNA in situ) PMID:25147179; (Segmentation:20-25 somites, RNA in situ) PMID:25147179; 2 more
- timm17a: (Juvenile:Days 30-44, RNA-seq) PMID:40649845
- bnip4: (Cleavage:4-cell, RT-PCR) PMID:34206401; (Zygote:1-cell, RT-PCR) PMID:34206401; 3 more
- ccr9b: (Gastrula:Germ-ring, RT-PCR) PMID:19022503; (Gastrula:90%-epiboly, RT-PCR) PMID:19022503; 41 more
- ptpra: (Segmentation:5-9 somites, northern) PMID:11731262; (Segmentation:5-9 somites, RNA in situ) PMID:11731262; 18 more
- egln3: (Larval:Days 21-29, RT-PCR) PMID:37264878; (Larval:Day 5, RT-PCR) PMID:37264878; 9 more
- atic: (Larval:Day 5, RT-PCR) PMID:30266295; (Gastrula:75%-epiboly, mass spec) PMID:16412219
- ntf4: (Larval:Day 4, RT-PCR) PMID:26076409
- fgb: (Segmentation:20-25 somites, RT-PCR) PMID:22116349; (Larval:Protruding-mouth, RT-PCR) PMID:36948605; 12 more
- bcas3: (Zygote:1-cell, RNA in situ) PMID:40481608; (Pharyngula:Prim-25, RT-PCR) PMID:40481608; 10 more
- faf1: (Hatching:Long-pec, RT-PCR) PMID:28871129
- ly6m2: (Segmentation:26+ somites, RNA in situ) PMID:26113395; (Larval:Protruding-mouth, RT-PCR) PMID:26113395; 63 more
- sox7: (Segmentation:1-4 somites, RT-PCR) PMID:18032732; (Segmentation:1-4 somites, RT-PCR) PMID:21726513; 62 more
- dyrk1ab: (Zygote:1-cell, RT-PCR) PMID:31043432; (Gastrula:Shield, RT-PCR) PMID:31043432; 5 more
- bcl7bb: (Blastula:512-cell, RNA in situ); (Segmentation:20-25 somites, RNA in situ); 32 more
- lxn: (Pharyngula:Prim-25, RNA in situ); (Blastula:High, RNA in situ); 32 more
- wls: (Segmentation:5-9 somites, western) PMID:20652957; (Cleavage:64-cell, western) PMID:20652957; 35 more
- brd2b: (Cleavage:16-cell, RNA in situ) PMID:18402692; (Segmentation:26+ somites, northern) PMID:18402692; 36 more
- hps1: (Adult, RT-PCR) PMID:23639161
- trnau1apa: (Cleavage:16-cell, RNA in situ); (Blastula:Dome, RNA in situ); 32 more
- cox5ab: (Larval:Day 5, RT-PCR) PMID:22465854; (Hatching:Long-pec, RT-PCR) PMID:22465854; 5 more
- cyp3c4 (cytochrome P450, family 3, subfamily C, polypeptide 4): (Larval:Day 4, RT-PCR) PMID:20415643; (Larval:Protruding-mouth, RT-PCR) PMID:20415643; 2 more
- gb:am422079: (Blastula:Sphere, RT-PCR) PMID:17490614
- amer3: (Hatching:Long-pec, RT-PCR) PMID:31290212; (Pharyngula:Prim-5, RT-PCR) PMID:31290212; 6 more
- actb2: (Gastrula:Germ-ring, RT-PCR) PMID:17492136; (Gastrula:Germ-ring, RT-PCR) PMID:19201018; 69 more
- htr7c (5-hydroxytryptamine (serotonin) receptor 7c): (Larval:Day 5, RT-PCR) PMID:26822114
- hmgcs1: (Larval:Protruding-mouth, RT-PCR) PMID:41783558; (Larval:Day 4, RT-PCR) PMID:41783558; 9 more
- cntnap2a: (Larval:Protruding-mouth, RT-PCR) PMID:34083748; (Larval:Days 7-13, RT-PCR) PMID:34083748; 3 more
- abcc8: (Pharyngula:Prim-5, RT-PCR) PMID:26963759; (Larval:Day 5, RT-PCR) PMID:26963759; 1 more
- slc6a8: (Cleavage:16-cell, RNA in situ) PMID:17486546; (Gastrula:Germ-ring, RNA in situ) PMID:17486546; 20 more
- cilp2: (Pharyngula:Prim-5, RT-PCR) PMID:26963759; (Larval:Protruding-mouth, RT-PCR) PMID:26963759; 1 more
- panx1a: (Larval:Day 6, RT-PCR) PMID:34769181
- rab11ba: (Cleavage:16-cell, RT-PCR) PMID:31884948; (Larval:Day 4, RT-PCR) PMID:31884948; 35 more
- asmtl: (Gastrula:Bud, RNA in situ); (Blastula:256-cell, RNA in situ); 32 more
- adgre13: (Larval:Days 14-20, RT-PCR) PMID:25715737; (Larval:Days 21-29, RT-PCR) PMID:25715737; 1 more
- scpp1: (Larval:Day 4, RT-PCR) PMID:32117623
- ddost: (Blastula:High, RNA in situ); (Blastula:Dome, RNA in situ); 32 more
- hnrnpaba: (Blastula:30%-epiboly, RT-PCR) PMID:24474627; (Larval:Day 4, mass spec) PMID:18212345; 4 more
- pou5f3: (Cleavage:64-cell, RT-PCR) PMID:20729629; (Cleavage:64-cell, RT-PCR) PMID:31323059; 47 more
- tp53rk: (Gastrula:Bud, RNA in situ); (Cleavage:32-cell, RNA in situ); 32 more
- pla2g4ab: (Larval:Protruding-mouth, RT-PCR) PMID:26644349; (Pharyngula:High-pec, RT-PCR) PMID:26644349; 11 more
- h2af1al: (Blastula:30%-epiboly, RT-PCR) PMID:23946537; (Gastrula:75%-epiboly, western) PMID:23946537; 20 more
- pdzd7a: (Larval:Protruding-mouth, western) PMID:20440071; (Larval:Day 5, western) PMID:20440071; 1 more
- slc25a24: (Segmentation:1-4 somites, RNA in situ); (Hatching:Pec-fin, RNA in situ); 32 more
- rorca: (Blastula:1k-cell, RT-PCR) PMID:17374568; (Blastula:Oblong, RT-PCR) PMID:17374568; 17 more
- mt-nd4l: (Pharyngula:Prim-5, expression assay) PMID:29486245
- rtn4rl2a: (Larval:Protruding-mouth, RT-PCR) PMID:31582816; (Larval:Protruding-mouth, RT-PCR) PMID:33979209; 5 more
- pxna: (Blastula:Dome, western) PMID:27806088; (Blastula:Sphere, western) PMID:27806088; 57 more
- jac9: (Larval:Day 5, RNA-seq) PMID:40217412
- ca8: (Blastula:512-cell, RT-PCR) PMID:23087022; (Hatching:Pec-fin, RT-PCR) PMID:23087022; 39 more
- ap1s1: (Hatching:Long-pec, western) PMID:19057675
- gss: (Larval:Days 7-13, RT-PCR) PMID:30718751; (Larval:Day 5, RT-PCR) PMID:36934645; 1 more
- myt1lb: (Larval:Day 4, RT-PCR) PMID:25232846; (Pharyngula:Prim-25, RT-PCR) PMID:25232846; 10 more
- gale: (Larval:Day 6, RT-PCR) PMID:27289203; (Gastrula:75%-epiboly, mass spec) PMID:16412219
- wif1: (Pharyngula:Prim-5, RT-PCR) PMID:21911385; (Blastula:Sphere, RT-PCR) PMID:21911385; 2 more
- axin2: (Hatching:Long-pec, RT-PCR) PMID:41327404; (Hatching:Long-pec, RT-PCR) PMID:29178643; 22 more
- mir10a: (Larval:Protruding-mouth, northern) PMID:15919954; (Larval:Protruding-mouth, RT-PCR) PMID:18167555; 5 more
- cby1: (Gastrula:Shield, RT-PCR) PMID:33131181; (Cleavage:64-cell, RT-PCR) PMID:33131181; 7 more
- adgrg3: (Pharyngula:Prim-15, RT-PCR) PMID:25715737; (Hatching:Pec-fin, RT-PCR) PMID:25715737; 19 more
- cdh31: (Segmentation:10-13 somites, RT-PCR) PMID:20405038; (Zygote:1-cell, RT-PCR) PMID:20405038; 4 more
- ubtd1b (ubiquitin domain containing 1b): (Blastula:30%-epiboly, RNA in situ); (Hatching:Pec-fin, RNA in situ); 32 more
- tubgcp5: (Gastrula:Germ-ring, RNA in situ); (Pharyngula:Prim-25, RNA in situ); 32 more
- mmp17b: (Pharyngula:Prim-25, RT-PCR) PMID:24098510; (Hatching:Long-pec, RT-PCR) PMID:24098510; 5 more
- gcshb: (Segmentation:14-19 somites, RNA in situ); (Hatching:Pec-fin, RNA in situ); 32 more
- polr2i (RNA polymerase II subunit I): (Blastula:Dome, RNA in situ); (Cleavage:64-cell, RNA in situ); 32 more
- pou4f1: (Hatching:Long-pec, RT-PCR) PMID:28594399; (Pharyngula:Prim-5, RT-PCR) PMID:28594399; 5 more
- csnk1db: (Hatching:Pec-fin, RT-PCR) PMID:18064361; (Pharyngula:Prim-5, RT-PCR) PMID:18064361; 36 more
- draxina: (Larval:Day 6, RT-PCR) PMID:35269606; (Gastrula:75%-epiboly, RNA in situ) PMID:22265871
- psmg3: (Segmentation:26+ somites, RNA in situ); (Hatching:Pec-fin, RNA in situ); 32 more
- id3: (Blastula:Oblong, RNA in situ) PMID:21061380; (Blastula:512-cell, RNA in situ) PMID:21061380; 12 more
- selenoo1: (Pharyngula:Prim-25, RNA in situ); (Gastrula:Bud, RNA in situ); 32 more
- ppp2r1bb: (Blastula:High, RNA in situ); (Segmentation:5-9 somites, RNA in situ); 38 more
- sash1a (SAM and SH3 domain containing 1a): (Larval:Day 6, RT-PCR) PMID:26637167; (Pharyngula:Prim-15, RT-PCR) PMID:37741309; 3 more
- hes3: (Gastrula:Bud, RT-PCR) PMID:20463883; (Gastrula:Bud, RT-PCR) PMID:31842983; 9 more
- mir27c: (Hatching:Pec-fin, RT-PCR) PMID:28625871; (Larval:Protruding-mouth, RT-PCR) PMID:28625871; 11 more
- mospd2: (Cleavage:8-cell, RNA in situ) PMID:20423468; (Cleavage:16-cell, RNA in situ) PMID:20423468; 4 more
- hoxc13b: (Pharyngula:Prim-25, RT-PCR) PMID:17851529
- pygl: (Larval:Day 4, RT-PCR) PMID:25609020; (Larval:Day 6, RT-PCR) PMID:26903647; 2 more
- clrn2: (Segmentation:20-25 somites, RT-PCR) PMID:33496845; (Pharyngula:Prim-5, RT-PCR) PMID:33496845; 10 more
- igfbp5b: (Segmentation:5-9 somites, RT-PCR) PMID:20081093; (Segmentation:10-13 somites, RT-PCR) PMID:20081093; 7 more
- dennd5b (DENN domain containing 5B): (Gastrula:Shield, RT-PCR) PMID:40996562; (Pharyngula:Prim-5, RT-PCR) PMID:40996562; 9 more
- sf3b5: (Pharyngula:Prim-25, RNA in situ); (Segmentation:20-25 somites, RNA in situ); 32 more
- chchd4b: (Gastrula:75%-epiboly, RNA in situ); (Blastula:High, RNA in situ); 41 more
- depdc5: (Hatching:Pec-fin, RT-PCR) PMID:29761115; (Larval:Days 7-13, RT-PCR) PMID:29861134; 28 more
- lpar3: (Gastrula:90%-epiboly, RT-PCR) PMID:23095890; (Segmentation:26+ somites, RT-PCR) PMID:23095890; 25 more
- nutf2l: (Pharyngula:Prim-15, RT-PCR) PMID:30174136
- ccl27a: (Larval:Day 5, RT-PCR) PMID:18482437; (Hatching:Pec-fin, RT-PCR) PMID:18482437; 29 more
- tfr1a: (Larval:Day 4, western) PMID:40653029; (Cleavage:2-cell, RNA in situ) PMID:23416069; 3 more
- khsrp (KH-type splicing regulatory protein): (Segmentation:5-9 somites, RNA in situ); (Gastrula:Shield, RNA in situ); 32 more
- xpo5: (Pharyngula:Prim-15, RNA-seq) PMID:32296464
- cfap418: (Cleavage:16-cell, RT-PCR) PMID:27008867; (Blastula:128-cell, RT-PCR) PMID:27008867; 35 more
- trub2: (Cleavage:32-cell, RNA in situ); (Cleavage:16-cell, RNA in situ); 32 more
- asb12a: (Segmentation:20-25 somites, RNA in situ); (Segmentation:14-19 somites, RNA in situ); 32 more
- rasa3: (Pharyngula:Prim-5, RNA in situ) PMID:22773809
- rtel1: (Blastula:1k-cell, RNA in situ); (Cleavage:2-cell, RNA in situ); 32 more
- acp1: (Gastrula:Shield, RNA in situ) PMID:27920155; (Pharyngula:Prim-5, RNA in situ) PMID:27920155
- zgc:101562: (Blastula:128-cell, RNA in situ); (Blastula:512-cell, RNA in situ); 32 more
- ptprja: (Hatching:Long-pec, RT-PCR) PMID:18835554; (Blastula:Sphere, RNA in situ) PMID:18835554; 1 more
- hacl2: (Hatching:Long-pec, RNA in situ); (Blastula:512-cell, RNA in situ); 32 more
- mt-te: (Pharyngula:Prim-5, expression assay) PMID:29486245; (Adult, northern) PMID:30137487
- alx1: (Segmentation:10-13 somites, RT-PCR) PMID:32914578; (Blastula:Sphere, RT-PCR) PMID:32914578; 3 more
- znfl1b: (Blastula:30%-epiboly, RNA in situ) PMID:28623229; (Gastrula:75%-epiboly, RNA in situ) PMID:28623229; 1 more
- ywhaqb: (Gastrula:Bud, RT-PCR) PMID:17492136; (Hatching:Long-pec, RT-PCR) PMID:17492136; 23 more
- col14a1b: (Larval:Day 5, RT-PCR) PMID:23325806; (Hatching:Long-pec, RT-PCR) PMID:23325806; 6 more
- alkbh7: (Cleavage:16-cell, RNA in situ); (Segmentation:1-4 somites, RNA in situ); 32 more
- dre-mir-451a: (Hatching:Long-pec, expression assay) PMID:20448148; (Hatching:Pec-fin, RT-PCR) PMID:22921993; 1 more
- apln: (Larval:Protruding-mouth, RT-PCR) PMID:41053757; (Pharyngula:Prim-25, RT-PCR) PMID:31114004; 2 more
- septin9a: (Gastrula:Germ-ring, RT-PCR) PMID:20502708; (Pharyngula:Prim-25, RT-PCR) PMID:20502708; 32 more
- prr7: (Blastula:Dome, RNA in situ) PMID:29038508; (Segmentation:10-13 somites, RNA in situ) PMID:29038508; 10 more
- mfge8a: (Hatching:Long-pec, RT-PCR) PMID:36785975; (Larval:Day 5, RT-PCR) PMID:36785975; 2 more
- cyp27b1: (Gastrula:Germ-ring, RT-PCR) PMID:23029160; (Hatching:Pec-fin, RT-PCR) PMID:23029160; 35 more
- sumf2 (sulfatase modifying factor 2): (Pharyngula:Prim-15, RNA in situ); (Cleavage:32-cell, RNA in situ); 38 more
- neu1: (Larval:Day 4, RT-PCR) PMID:32686823; (Larval:Day 5, RT-PCR) PMID:32686823; 5 more
- tbpl2: (Blastula:Dome, RT-PCR) PMID:18046332; (Segmentation:14-19 somites, RT-PCR) PMID:18046332; 57 more
- tbc1d22a: (Blastula:256-cell, RNA in situ); (Cleavage:4-cell, RNA in situ); 32 more
- hmgcra: (Larval:Day 5, RT-PCR) PMID:19127516; (Larval:Day 5, RT-PCR) PMID:28596796; 6 more
- gca: (Blastula:Dome, RT-PCR) PMID:17703193
- gpc2: (Gastrula:50%-epiboly, RT-PCR) PMID:24244720; (Blastula:Sphere, RT-PCR) PMID:24244720; 30 more
- zbtb7b: (Gastrula:Bud, immunohistochemistry) PMID:33994355
- robo2: (Hatching:Long-pec, RT-PCR) PMID:31711643; (Pharyngula:Prim-5, RT-PCR) PMID:26733807
- ccnd3: (Hatching:Long-pec, RNA in situ); (Cleavage:8-cell, RNA in situ); 32 more
- ofcc1: (Pharyngula:Prim-5, RT-PCR) PMID:25963169
- nisch (nischarin): (Pharyngula:Prim-25, RNA in situ); (Segmentation:20-25 somites, RNA in situ); 32 more
- ckmt2a: (Larval:Protruding-mouth, RNA-seq) PMID:33105605
- kcnb1: (Larval:Day 6, immunohistochemistry) PMID:40332468
- pcsk2: (Pharyngula:High-pec, RT-PCR) PMID:24178295; (Larval:Day 4, RT-PCR) PMID:24178295; 13 more
- tfap2c: (Pharyngula:Prim-5, expression assay) PMID:31199790; (Pharyngula:Prim-25, expression assay) PMID:31199790; 23 more
- lipf: (Adult, RT-PCR) PMID:15994372
- hs3st4: (Blastula:High, RNA in situ) PMID:17075882; (Blastula:256-cell, RNA in situ) PMID:17075882; 23 more
- ptch1: (Segmentation:26+ somites, RT-PCR) PMID:26190112; (Larval:Day 5, RT-PCR) PMID:27526058; 4 more
- gstm.3: (Pharyngula:Prim-15, mass spec) PMID:29361160; (Pharyngula:High-pec, mass spec) PMID:29361160; 9 more
- s100a11: (Pharyngula:Prim-5, RT-PCR) PMID:31546038; (Larval:Protruding-mouth, RT-PCR) PMID:31546038; 2 more
- slc25a26: (Blastula:High, RNA in situ); (Pharyngula:Prim-25, RNA in situ); 32 more
- vcanb: (Adult, RT-PCR) PMID:16631158
- slc5a1: (Hatching:Long-pec, RT-PCR) PMID:25756310
- nr5a2: (Segmentation:14-19 somites, RT-PCR) PMID:15725073; (Segmentation:14-19 somites, RT-PCR) PMID:28642062; 33 more
- mto1: (Gastrula:Shield, RNA in situ) PMID:33836087; (Segmentation:5-9 somites, RNA in situ) PMID:33836087; 3 more
- park7 (parkinson protein 7): (Segmentation:5-9 somites, RT-PCR) PMID:17166173; (Juvenile:Days 45-89, RT-PCR) PMID:17166173; 45 more
- dnase2b: (Larval:Day 5, RT-PCR) PMID:25127661; (Larval:Protruding-mouth, western) PMID:23507146
- htr1ab: (Larval:Day 6, RT-PCR) PMID:38416162; (Gastrula:Bud, RNA in situ) PMID:27703173; 7 more
- msnb: (Blastula:1k-cell, immunohistochemistry) PMID:16412219; (Gastrula:50%-epiboly, immunohistochemistry) PMID:16412219; 2 more
- mibp2: (Pharyngula:Prim-15, RT-PCR) PMID:30174136
- atad1b: (Gastrula:90%-epiboly, RNA in situ); (Blastula:30%-epiboly, RNA in situ); 32 more
- kcnk1a: (Larval:Protruding-mouth, RNA in situ) PMID:27103460
- ccsapb: (Pharyngula:Prim-5, RNA in situ) PMID:22493317; (Segmentation:5-9 somites, RNA in situ) PMID:22493317; 1 more
- snx3: (Segmentation:10-13 somites, RNA in situ) PMID:23416069; (Blastula:1k-cell, RNA in situ) PMID:23416069; 1 more
- csgalnact1a (chondroitin sulfate N-acetylgalactosaminyltransferase 1a): (Segmentation:14-19 somites, RNA in situ) PMID:23703795; (Segmentation:5-9 somites, RNA in situ) PMID:23703795
- rbfox3b (RNA binding fox-1 homolog 3b): (Pharyngula:Prim-5, RT-PCR) PMID:26952657; (Larval:Day 5, RT-PCR) PMID:26952657; 5 more
- rhcgb (Rh family C glycoprotein b): (Hatching:Long-pec, RT-PCR) PMID:25756310; (Larval:Protruding-mouth, RT-PCR) PMID:17686885; 6 more
- tyro3: (Segmentation:10-13 somites, RNA in situ); (Segmentation:20-25 somites, RNA in situ); 35 more
- adgra1a: (Larval:Day 6, RT-PCR) PMID:25715737; (Cleavage:4-cell, RT-PCR) PMID:25715737; 37 more
- ssb: (Gastrula:Shield, RNA in situ)
- cdh2: (Gastrula:50%-epiboly, RT-PCR) PMID:20405038; (Blastula:30%-epiboly, RT-PCR) PMID:18442396; 16 more
- si:ch211-165d12.4: (Blastula:30%-epiboly, RNA in situ); (Blastula:Oblong, RNA in situ); 32 more
- si:dkey-56m19.5: (Cleavage:2-cell, RNA in situ); (Cleavage:8-cell, RNA in situ); 1 more
- dock5: (Gastrula:Shield, RT-PCR) PMID:17670792; (Segmentation:1-4 somites, RT-PCR) PMID:17670792; 27 more
- ccnh: (Pharyngula:Prim-25, RNA in situ) PMID:17287831; (Segmentation:20-25 somites, RNA in situ) PMID:17287831; 43 more
- dio2: (Pharyngula:Prim-15, RT-PCR) PMID:17418841; (Pharyngula:Prim-15, RT-PCR) PMID:30448381; 34 more
- acsl1a: (Cleavage:16-cell, RNA in situ); (Segmentation:1-4 somites, RNA in situ); 33 more
- spry2: (Blastula:Sphere, RNA in situ) PMID:23922899
- h3f3b.1: (Blastula:30%-epiboly, RNA in situ); (Cleavage:2-cell, RNA in situ); 32 more
- acbd4: (Hatching:Long-pec, RNA in situ); (Pharyngula:High-pec, RNA in situ)
- eif2b4: (Gastrula:90%-epiboly, RNA in situ); (Blastula:30%-epiboly, RNA in situ); 42 more
- tp53bp1: (Larval:Protruding-mouth, RT-PCR) PMID:31492028
- sbno2b: (Pharyngula:Prim-15, RNA in situ); (Blastula:512-cell, RNA in situ); 32 more
- slc2a8: (Pharyngula:High-pec, RT-PCR) PMID:19458281; (Larval:Day 5, RT-PCR) PMID:19458281; 29 more
- acot8: (Segmentation:26+ somites, RNA in situ); (Blastula:30%-epiboly, RNA in situ); 32 more
- bmf2: (Zygote:1-cell, RT-PCR) PMID:16888646
- sox9a: (Pharyngula:Prim-5, RT-PCR) PMID:36994096; (Larval:Days 21-29, RT-PCR) PMID:25687389; 20 more
- ces3: (Segmentation:26+ somites, RT-PCR) PMID:25139857
- si:ch211-244b2.4: (Pharyngula:Prim-15, RNA in situ); (Segmentation:10-13 somites, RNA in situ); 32 more
- tm4sf21b: (Segmentation:26+ somites, RNA in situ); (Segmentation:1-4 somites, RNA in situ); 32 more
- slc8a1b: (Pharyngula:Prim-15, RT-PCR) PMID:24169558; (Pharyngula:Prim-15, RT-PCR) PMID:23029160; 40 more
- lman2lb: (Cleavage:32-cell, RNA in situ); (Blastula:128-cell, RNA in situ); 32 more
- dchs2: (Larval:Protruding-mouth, RT-PCR) PMID:37167860; (Gastrula:Shield, RT-PCR) PMID:26160902; 5 more
- rnpc3: (Pharyngula:Prim-5, RNA in situ) PMID:24516132; (Gastrula:Bud, RNA in situ) PMID:24516132; 3 more
- gps2: (Blastula:30%-epiboly, RNA in situ); (Pharyngula:High-pec, RNA in situ); 32 more
- pus3: (Blastula:30%-epiboly, RNA in situ); (Segmentation:5-9 somites, RNA in situ); 32 more
- itprip: (Cleavage:8-cell, RNA in situ); (Segmentation:1-4 somites, RNA in situ); 32 more
- scube1: (Hatching:Long-pec, RT-PCR) PMID:33788916; (Segmentation:10-13 somites, RNA in situ) PMID:23271740; 10 more
- pnp5b: (Gastrula:90%-epiboly, RNA in situ); (Segmentation:10-13 somites, RNA in situ); 32 more
- glud1a: (Gastrula:Shield, RNA in situ); (Hatching:Pec-fin, RNA-seq) PMID:35457018; 1 more
- foxq1b: (Pharyngula:Prim-5, RT-PCR) PMID:20055451; (Larval:Days 7-13, RT-PCR) PMID:29534099; 2 more
- pdlim3b: (Gastrula:Shield, RNA in situ) PMID:17045553; (Cleavage:4-cell, RNA in situ) PMID:17045553; 2 more
- hoxc11b: (Segmentation:10-13 somites, RT-PCR) PMID:35739109
- kcnj5: (Segmentation:5-9 somites, RNA in situ) PMID:34558132
- olig2: (Segmentation:20-25 somites, RT-PCR) PMID:28894416; (Larval:Days 7-13, RT-PCR) PMID:37183607; 11 more
- pomt2: (Pharyngula:High-pec, RT-PCR) PMID:18632251; (Pharyngula:High-pec, RT-PCR) PMID:20466645; 93 more
- rint1: (Larval:Day 5, RT-PCR) PMID:37718532
- cdkn1bb (cyclin dependent kinase inhibitor 1Bb): (Gastrula:75%-epiboly, RNA in situ); (Blastula:Oblong, RT-PCR) PMID:23920116; 52 more
- commd10: (Blastula:512-cell, RNA in situ); (Pharyngula:High-pec, RNA in situ); 32 more
- ftr82: (Blastula:256-cell, RT-PCR) PMID:28461211; (Blastula:256-cell, RNA in situ); 67 more
- haus5: (Gastrula:50%-epiboly, RNA in situ); (Pharyngula:Prim-25, RNA in situ); 32 more
- cd63: (Adult, RT-PCR) PMID:23639161; (Zygote:1-cell, RT-PCR) PMID:21625559; 6 more
- stag1a: (Blastula:High, RT-PCR) PMID:33365313; (Zygote:1-cell, RT-PCR) PMID:33365313; 9 more
- wnt6b: (Pharyngula:Prim-5, RT-PCR) PMID:21911385; (Zygote:1-cell, RT-PCR) PMID:21911385
- mfn2: (Pharyngula:High-pec, RT-PCR) PMID:23516612; (Blastula:Dome, RNA in situ) PMID:20951042; 20 more
- slc7a6os: (Segmentation:14-19 somites, RNA in situ) PMID:25803583; (Larval:Day 4, RT-PCR) PMID:25803583; 74 more
- cacna1sa: (Blastula:30%-epiboly, RNA in situ) PMID:19222870; (Cleavage:2-cell, RNA in situ) PMID:19222870; 21 more
- ruvbl1: (Gastrula:Bud, RNA in situ) PMID:29113992; (Larval:Day 4, western) PMID:29113992; 3 more
- or40a1 (odorant receptor, family 40, subfamily A, member 1): (Hatching:Long-pec, RT-PCR) PMID:35226401
- rusc2: (Hatching:Long-pec, RNA in situ); (Pharyngula:High-pec, RNA in situ)
- msc: (Pharyngula:Prim-25, RT-PCR) PMID:21347725; (Segmentation:14-19 somites, RT-PCR) PMID:21347725; 1 more
- sh3gl3b: (Zygote:1-cell, RNA in situ) PMID:23539215
- thoc7: (Gastrula:50%-epiboly, RNA in situ); (Gastrula:Bud, RNA in situ); 32 more
- dpp9: (Juvenile:Days 30-44, RT-PCR) PMID:36112693
- zgc:110540: (Gastrula:Germ-ring, RNA in situ); (Gastrula:50%-epiboly, RNA in situ); 4 more
- zgc:113102: (Cleavage:64-cell, RNA in situ); (Gastrula:50%-epiboly, RNA in situ); 32 more
- mespaa: (Gastrula:Germ-ring, RT-PCR) PMID:22562204; (Cleavage:4-cell, RT-PCR) PMID:22562204; 32 more
- dnaaf11: (Pharyngula:High-pec, RT-PCR) PMID:18539122; (Pharyngula:High-pec, RT-PCR) PMID:19395640; 54 more
- zfyve9a: (Gastrula:Germ-ring, RNA in situ) PMID:25706234; (Pharyngula:Prim-5, RNA in situ) PMID:25706234; 9 more
- arid1ab: (Segmentation:5-9 somites, RNA in situ); (Segmentation:26+ somites, RNA in situ); 32 more
- mnx1 (motor neuron and pancreas homeobox 1): (Larval:Days 7-13, RT-PCR) PMID:35367205; (Larval:Day 6, RT-PCR) PMID:35367205; 15 more
- kri1: (Cleavage:2-cell, RNA in situ) PMID:26138676; (Gastrula:Shield, RNA in situ) PMID:26138676; 2 more
- grifin: (Adult, RT-PCR) PMID:18448074; (Segmentation:20-25 somites, RT-PCR) PMID:18448074; 5 more
- ccdc80: (Segmentation:26+ somites, RT-PCR) PMID:25205658; (Gastrula:50%-epiboly, RT-PCR) PMID:25205658; 34 more
- dre-mir-132-1: (Hatching:Long-pec, RT-PCR) PMID:25132384; (Larval:Protruding-mouth, RT-PCR) PMID:25132384
- chid1: (Hatching:Long-pec, RNA in situ); (Segmentation:20-25 somites, RNA in situ); 5 more
- mtrr (5-methyltetrahydrofolate-homocysteine methyltransferase reductase): (Segmentation:1-4 somites, RNA in situ) PMID:31094706; (Segmentation:5-9 somites, RNA in situ) PMID:31094706
- drosha: (Pharyngula:Prim-15, RNA-seq) PMID:32296464
- ankhb: (Gastrula:75%-epiboly, RT-PCR) PMID:39311118; (Adult, RT-PCR) PMID:30030150; 20 more
- alkal2a (ALK and LTK ligand 2a): (Larval:Protruding-mouth, RT-PCR) PMID:29078341
- znf703 (zinc finger protein 703): (Gastrula:90%-epiboly, RNA in situ) PMID:26327644; (Blastula:Dome, RT-PCR) PMID:17703193; 2 more
- si:ch1073-340i21.3: (Adult, RT-PCR) PMID:21575170
- tgif1: (Blastula:Dome, RT-PCR) PMID:17998248; (Cleavage:32-cell, RT-PCR) PMID:17998248; 24 more
- uchl1: (Hatching:Long-pec, RT-PCR) PMID:22082871; (Segmentation:14-19 somites, RT-PCR) PMID:29344929; 1 more
- gadd45ga: (Larval:Protruding-mouth, RNA in situ) PMID:20850014; (Larval:Day 5, RT-PCR) PMID:40049660
- emilin3b: (Pharyngula:Prim-5, expression assay) PMID:26168398
- cdh23: (Adult, RT-PCR) PMID:26674873
- rchy1: (Larval:Day 5, RNA-seq) PMID:40217412
- ugt2a3: (Adult, RT-PCR) PMID:24728488
- furina (furin, paired basic amino acid cleaving enzyme a): (Gastrula:Bud, RNA in situ) PMID:38032088; (Gastrula:Shield, RNA in situ) PMID:25684355; 16 more
- scn5lab: (Gastrula:Bud, RT-PCR) PMID:20339120; (Cleavage:4-cell, RT-PCR) PMID:20339120; 21 more
- ppm1na: (Larval:Protruding-mouth, RT-PCR) PMID:40429749
- septin3: (Larval:Day 4, RNA-seq) PMID:35460543; (Larval:Protruding-mouth, RT-PCR) PMID:36855298
- crema: (Pharyngula:Prim-5, RT-PCR) PMID:21172930
- amfra: (Blastula:1k-cell, RT-PCR) PMID:25064675; (Blastula:30%-epiboly, RT-PCR) PMID:25064675; 40 more
- eng: (Pharyngula:Prim-15, RT-PCR) PMID:31064821; (Cleavage:2-cell, RNA in situ) PMID:31064821; 52 more
- hspb12: (Pharyngula:Prim-25, RT-PCR) PMID:17888590; (Hatching:Long-pec, RT-PCR) PMID:17888590; 7 more
- rhot1b (ras homolog family member T1): (Hatching:Long-pec, RT-PCR) PMID:26482085; (Gastrula:Shield, RT-PCR) PMID:26482085; 3 more
- ep300a: (Blastula:256-cell, RNA in situ); (Cleavage:4-cell, RNA in situ); 33 more
- ppp1r15a: (Larval:Day 6, RT-PCR) PMID:38492922; (Larval:Protruding-mouth, RT-PCR) PMID:30010465
- sec23ip: (Hatching:Pec-fin, RNA in situ); (Segmentation:1-4 somites, RNA in situ); 32 more
- aanat1: (Larval:Day 4, RT-PCR) PMID:39493976
- snx27a: (Gastrula:Bud, RT-PCR) PMID:34462354; (Segmentation:1-4 somites, RT-PCR) PMID:34462354; 33 more
- zgc:165604: (Segmentation:26+ somites, RNA in situ); (Segmentation:14-19 somites, RNA in situ); 6 more
- cxcl18b: (Larval:Day 6, RT-PCR) PMID:18482437; (Hatching:Pec-fin, RT-PCR) PMID:18482437; 22 more
- nfatc1: (Pharyngula:Prim-5, RT-PCR) PMID:32628938
- napepld: (Pharyngula:High-pec, RT-PCR) PMID:27623930; (Segmentation:20-25 somites, RT-PCR) PMID:27623930; 11 more
- elac1: (Gastrula:50%-epiboly, RNA in situ); (Blastula:128-cell, RNA in situ); 32 more
- sdhaf3 (succinate dehydrogenase complex assembly factor 3): (Segmentation:20-25 somites, RNA in situ); (Cleavage:64-cell, RNA in situ); 32 more
- prkci: (Segmentation:20-25 somites, RNA in situ); (Gastrula:Bud, RNA in situ); 32 more
- rnf144ab: (Gastrula:Germ-ring, RNA in situ); (Pharyngula:Prim-25, RNA in situ); 32 more
- dnajb2: (Gastrula:75%-epiboly, RNA in situ); (Gastrula:90%-epiboly, RNA in situ); 32 more
- rpl35a: (Cleavage:4-cell, RNA in situ); (Hatching:Pec-fin, RNA in situ); 32 more
- tnika: (Gastrula:Bud, RNA in situ) PMID:16794032; (Cleavage:64-cell, RNA in situ) PMID:16794032; 1 more
- slc8a4a: (Adult, RT-PCR) PMID:33061816
- mkrn4: (Blastula:1k-cell, RT-PCR) PMID:21172006; (Pharyngula:High-pec, RT-PCR) PMID:21172006; 32 more
- sfxn2 (sideroflexin 2): (Segmentation:5-9 somites, RNA in situ); (Segmentation:20-25 somites, RNA in situ); 32 more
- psen1: (Segmentation:14-19 somites, RNA in situ) PMID:10521267; (Pharyngula:Prim-5, RNA in situ) PMID:10521267; 15 more
- slc26a2: (Blastula:128-cell, RT-PCR) PMID:26375458; (Blastula:1k-cell, RT-PCR) PMID:26375458; 35 more
